# clathrin-sculpted acetylcholine transport vesicle membrane

Organism: Homo sapiens
Source: Gene Ontology annotations
Aspect: cellular component
Evidence codes: TAS traceable author statement

The lipid bilayer surrounding a clathrin-sculpted acetylcholine transport vesicle.

Genes annotated directly (3):
- RAB3A (RAB3A, member RAS oncogene family): located in, TAS
- SLC18A3 (solute carrier family 18 member A3): located in, TAS
- SYT1 (synaptotagmin 1): located in, TAS

Identifier: GO:0060201
Synonyms: clathrin sculpted acetylcholine constitutive secretory pathway transport vesicle membrane; clathrin sculpted acetylcholine transport vesicle membrane
Parent terms: is a transport vesicle membrane; is a clathrin-coated vesicle membrane; part of clathrin-sculpted acetylcholine transport vesicle
